Organism: Gallus gallus
Source: miEAA, miRBase Cluster precursor

microRNAs (2):
gga-mir-194 gga-mir-215

microRNA set: chr3 18822853 18823263
